MICU1
Homo sapiens, Harmonizome dataset Pathway Commons Protein-Protein Interactions

mitochondrial calcium uptake 1. This gene encodes an essential regulator of mitochondrial Ca2+ uptake under basal conditions. The encoded protein interacts with the mitochondrial calcium uniporter, a mitochondrial inner membrane Ca2+ channel, and is essential in preventing mitochondrial Ca2+ overload, which can cause excessive production of reactive oxygen species and cell stress. Alternatively spliced transcript variants encoding different isoforms have been described. [provided by RefSeq, Mar 2013] (NCBI Entrez Gene Database, 10367)

Link: http://www.ncbi.nlm.nih.gov/gene/10367
Set type: interacting protein
Association: protein-protein associations from low-throughput or high-throughput protein-protein interaction data
Measurement: association by data aggregation

Genes (737):
HNRNPH3, AKAP1, DAZAP1, UBE2O, TSLIG3A, HSDL2, DDOST, RAD54L2, RRP12, SF3A1, EXOSC6, TFAM, FN1, SNRPA, AKAP8, SUPV3L1, LSM14A, POLR3A, RBM15, PKP3, HNF4A, MIMS1, UBA5, NME1, AASDHPPT,
RPS10, RPL32, CPSF7, DDX50, NUDT21, TBC1D4, POLR2H, A1CF, PRRC2A, SLC3A2, PLS3, ATP5PB, SF3B1, EPDR1, MRPL15, CSTF3, PDHA1, NUP188, TRMT112, TAF15, AUH, RCC1, GYS1, RPS4Y2, RNH1,
SDAD1, EPRS1, GTPBP1, PDCD2L, API5, SNRPD3, NOP56, UIMC1, HNRNPC, INA, AGBL1, CTTN, FUBP1, RPN1, SFPQ, SERBP1, SARS2, CWC15, POLRMT, GMPS, RBM12, LLGL1, PRMT1, SUPT5H, HEXIM1,
EPPK1, DDX21, EHHADH, POLR1A, MRPL12, SLTM, PIN1, SRSF9, RPS23, NELFCD, CKAP4, MRPS27, EFTUD2, DBR1, POLR2B, SOX15, CSNK2A1, NME2, HNRNPL, SRP9, POLR3C, RPL27, SNRPB2, TSR1, PRPF3,
ABHD10, XRN2, LSM1, LSM14B, RPS14, SRSF6, POLD1, PYCR3, RPL26, MRPS11, TCEAL2, LRRC47, NPLOC4, HNRNPK, TFPI, RPS15, MARCKS, DDX27, GFM1, ABCF1, EIF4A1, PLOD1, HNRNPA1, HNRNPA2B1, GTPBP10,
H1-5, COX11, FAR1, POLR3D, PEG3, RPL5, SREK1, RFC4, RPS26, TRMT2A, H3-3A, HNRNPLL, DDX54, ZFP91, IGF2BP1, AHCYL2, GAR1, SRSF1, SRSF11, DDX56, ZFR, EIF3M, KARS1, GPC4, USP10,
ZC3HAV1, XRCC6, POLDIP3, MCM5, MRPS34, SCAF4, TTLL12, TK1, SRSF3, MARK2, RPL26L1, RPP30, RPS18, VARS2, PIP4K2A, RNF138, G3BP2, ZC3H11A, GPT2, HSPA9, PEG10, EEF1E1, POLR2E, SRSF7, NSUN2,
RPL17, GTF3C1, CIRBP, RPS28, DMWD, TJP2, PSPC1, TUBA1C, H1-4, H1-0, NOP14, DDX47, NELFB, CCT3, TCOF1, EIF3I, BCAS2, DDX3X, U2SURP, HACD3, PBXIP1, CCDC124, RNMT, SRSF2, KHSRP,
EPB41L3, NOC4L, BYSL, EXOSC5, EIF3D, RPL38, RBBP4, CHD3, PARK7, MRPL41, RPS13, ASPH, U2AF2, BLOC1S5, MARCKSL1, HMGB1, PRKDC, H1-3, RPS3A, SGPL1, RPS3, DNAJC9, HOXC9, MRPL58, TOX4,
POLR2C, RECQL, PPP2R2D, FARP1, SRP14, PGD, SAV1, SNRPA1, RPL6, CPSF1, DHX15, ASF1A, MRPS35, SNRNP200, ACOT9, HNRNPF, RBM14, NAT10, KRT73, DHX9, PPP1CA, RPS25, NARS1, CLPX, CAVIN1,
RARS1, PRP4K, ZC3H15, PRKCI, DDX17, RPS8, CDC37, YME1L1, ILF3, PRPF31, TUBA4A, LARP1, KPNA2, HADHB, CCT4, GTF3C3, OSBPL8, GEMIN5, LSM2, MRPL53, TRIM28, LRPPRC, RPL27A, LIG3, MCU,
UBAP2L, POLR2A, MGME1, RSL1D1, HCFC1, IGF2BP2, MTFMT, MRPL48, MRPS23, ALKBH2, APEX1, ATP5PO, CCT8, PRPF6, ALYREF, SSB, EIF3E, H1-2, P4HB, DDX55, TSLIG2, RBM27, LUC7L3, TRMT6, LSM6,
DDX24, ELAVL1, RPS9, BUD23, TIAL1, RPL3, CDC5L, MTREX, LARP4, MOGS, SNRPD1, NUCLEOLIN, FASTKD2, EMG1, EIF5B, ZNF787, RANGAP1, UBXN1, DDX1, H4C6, NCAPD3, HMGB2, TSN, SLC25A13, ADD1,
DDX39A, SNU13, MRPL40, SDE2, EIF2S3, HKDC1, COBLL1, RPS11, EEF1D, POLR1G, RPL24, ATIC, PRPF8, TMX1, GTF2B, SLC1A3, TSLIG3B, FBL, UTP3, CLPB, PSME3IP1, RBMX, THBS1, RPL7, STRAP,
H1-1, PNPLA6, GNPAT, AIMP2, SYNCRIP, PPP2R2C, LSG1, SF3B5, LRRC1, EIF4G1, LAD1, TIA1, CCAR1, EIF3A, SF3B3, SLX1B, FUBP3, DHX38, RPL10, RPL4, TJP1, FXR1, DECR1, NBR1, NOA1,
RPS6, U2AF1, PTCD3, NIPSNAP2, EIF3G, HMGB3, PCBP2, RPS24, HNRNPUL2, RPL31, NELFA, GPHN, BCLAF1, PBDC1, HNRNPAB, SCRIB, ARF4, NRDC, PABPN1, UBR5, RPL8, DDRGK1, CTNND1, MRPL9, CDK2AP1,
MICU2, POP5, IMP3, RTRAF, MRPL11, SLIRP, ACLY, MSH6, EIF3H, EIF3K, DAP3, HSD17B4, IARS1, TARDBP, VPS4A, HNRNPA0, ANXA1, RPLP2, MAP4, NSUN4, ARRB1, H1-10, TWNK, FGFBP1, AP2A1,
STK4, KRT4, ATG7, SRPRB, LRRC59, GLG1, ATP5F1C, NONO, LSM3, NXF1, EIF3L, DIP2B, LUC7L2, RTCA, CSNK2B, YTHDF2, LIN7C, SLX4, EIF4E, UBA52, TRA2B, NUP93, POLR2I, PPP1R10, TNKS,
NOB1, TMLHE, PTBP1, EIF4H, DARS1, RPL22, SYNE1, POP1, FEN1, MRPS9, CAVIN3, MRPS12, CNP, MELK, PRPF4, ANXA2, EEF1B2, PARP1, G3BP1, LDHA, PES1, KEAP1, AKAP11, EIF2S2, MRPS14,
FAM120A, HOXB9, AIMP1, TRMT61A, SF3B2, PDF, EPB41L1, SLC25A11, DPY30, GRWD1, ILF2, HEXIM2, C1QBP, IQGAP1, SNRPE, PRKAG1, FTO, RBM19, EIF2S1, DDX46, NIPSNAP1, APP, EIF4B, RFC1, BRCC3,
CHCHD1, ABRAXAS2, EIF3F, PPM1G, PRPF19, MYBBP1A, DIS3, DDX6, HNRNPM, DEPDC7, SNRPD2, POLR1C, DDX39B, MRPS28, TIMM23, TUBB, PRRC2C, RPL36A, HNRNPH1, SND1, UBC, NDUFA5, RBM42, CSDE1, XRCC5,
SNRPC, MRPS2, MRPS7, CAPRIN1, NDUFS2, CRNN, HNRNPD, MRPS31, RPS15A, SRRT, LYZ, RPL7A, CHEK1, ZNF282, RRBP1, CDC45, ESF1, GPATCH4, MTDH, SMU1, PLRG1, SRPRA, RBM10, MRPS18B, LARP7,
RBM17, ME2, SFXN4, VPS4B, DDX18, CCT5, RPSA, UGGT2, NOP53, HLA-H, THRAP3, CEP78, CPT1A, EPB41L2, TMEM109, LARS1, PRDX5, GPKOW, DHRS2, TCP1, CWF19L1, FIP1L1, RBM39, IFI16, SART1,
MARS1, PUS1, CKAP5, ANKRD17, ZRANB2, RPL18, GPN3, HDLBP, USP7, STK3, HSPA8, UFL1, TBL2, TRIM25, RPS27, ERI1, ABRAXAS1, NELFE, MCM3, PUF60, NMT1, EIF3B, NOLC1, USP39, QARS,
NARS2, PUS7, TOP1, S100A10, NOC3L, DHX16, IGF2BP3, GNAL, RPS12, KCTD12, ENPP1, CCT7, EIF3C, DTYMK, CCDC86, UTP14A, CPSF6, TMEM214, POLR2G, PARS2, ZC3H4, RPS4Y1, RRS1, SNRNP70, CHLSN,
TMEM160, PEX5, MSH2, TFB2M, MRPS16, SHMT2, SUB1, DKC1, NEFM, SMARCC1, RBM3, LAGE3, MPG, GTF2I, LUC7L, SPATS2L, RPLP1, KHDRBS1, IK, HNRNPA3, RPL19, HS2ST1, RPS2, CCT6A, SRSF5,
EEF1G, MPHOSPH10, MRPS21, AHNAK, EML4, SLC25A3, DDX3Y, DDX42, RPS7, TRMT61B, C19orf53, SLC5A3, MRM1, ABT1, RPS29, RPS17, EMILIN3, AIFM1, DUS3L, SQSTM1, BABAM2, ATP5F1D, TUFM, RPL21, RPL23A,
NOP16, NAA38, ADD3, DDX23, TRIM29, GFM2, NFATC2IP, FARSB, RPS4X, RPL23, RPL35, MEPCE, ATP5PD, NPM1, TECR, BABAM1, CNN3, DDX5, SF3A3, GNL3, SSBP1, TAF1, PCBP1, RBM26, GTF2E2,
SRSF4, PTRH2, PLK1, PSMA4, EXOSC4, FUS, HNRNPR, PECR, ATAD3A, PABPC1, HNRNPU, HNRNPDL, SF3B4, DRG1, ATAD1, ZCCHC3, HSPA1B, LSM7, HADHA, PLEC, MRPL38, IMPDH2, CPSF2, C11orf58, VIM,
PHF5A, EWSR1, RTCB, CDC42, RPL15, MATR3, CCT2, GUF1, KPNB1, MRPL44, NOP9, NSF
